Organism: Mus musculus
Source: Gene Ontology annotations
Aspect: biological process
Evidence codes: IMP mutant phenotype

Genes annotated directly (1):
- Srf (serum response factor): acts upstream of or within, IMP (occurs in embryo) PMID:15569937

Further genes annotated to more specific terms (21):
- Fam171a1 (family with sequence similarity 171, member A1)
- Pdlim1 (PDZ and LIM domain 1 (elfin))
- Eln (elastin)
- Itgb5 (integrin beta 5)
- Zeb2 (zinc finger E-box binding homeobox 2)
- Ptk2b (PTK2 protein tyrosine kinase 2 beta)
- Rock2 (Rho-associated coiled-coil containing protein kinase 2)
- Fhdc1 (FH2 domain containing 1)
- Dnm2 (dynamin 2)
- Sorbs1 (sorbin and SH3 domain containing 1)
- Rhoa (ras homolog family member A)
- Luzp1 (leucine zipper protein 1)
- Kctd13 (potassium channel tetramerisation domain containing 13)
- Arrb1 (arrestin, beta 1)
- Spag6l (sperm associated antigen 6-like)
- Tnfaip1 (tumor necrosis factor, alpha-induced protein 1 (endothelial))
- Cul3 (cullin 3)
- Src (src proto-oncogene, non-receptor tyrosine kinase)
- Phactr1 (phosphatase and actin regulator 1)
- Myl9 (myosin, light polypeptide 9, regulatory)
- Zyx (zyxin)

GO term: contractile actin filament bundle assembly
Assembly of actin filament bundles in which the filaments are loosely packed (approximately 30-60 nm apart) and arranged with opposing polarities; the loose packing allows myosin (usually myosin-II) to enter the bundle.
Identifier: GO:0030038
Parent terms: is a actin filament bundle assembly
Child terms with annotated genes: stress fiber assembly (22)
